Relations of Homo sapiens FDX1 in curated interaction databases, through Pathway Commons

FDX1 interacts with AARS2 (BioGRID) [PMID 34079125]; ACO2 (BioGRID) [PMID 31536960]; ADPRS (BioGRID) [PMID 31536960]; ARCN1 (BioGRID) [PMID 31536960]; ATP5F1A (BioGRID) [PMID 20547883]; ATP5F1B (BioGRID) [PMID 20547883]; CAPZA2 (IntAct/BioGRID) [PMID 26496610]; CLIC1 (BioGRID) [PMID 31536960]; CLPP (IntAct/BioGRID) [PMID 26058080]; CMPK1 (BioGRID) [PMID 31536960]; COA7 (BioGRID) [PMID 31536960]; COX8A (BioGRID) [PMID 34079125]; CPOX (BioGRID) [PMID 31536960]; CS (BioGRID) [PMID 34079125]; CYCS (HPRD) [PMID 6270113]; CYP11A1 (BioGRID/HPRD) [PMID 1429635, 1917982]; CYP11B2 (HPRD) [PMID 3872685]; FDX2 (BioGRID) [PMID 20547883, 31536960]; FDXR (HPRD) [PMID 1917982]; FEN1 (BioGRID) [PMID 31536960]; FYN (IntAct) [PMID 31413325]; GATD3 (BioGRID) [PMID 32877691]; GCSH (BioGRID) [PMID 31536960]; GLOD4 (BioGRID) [PMID 31536960]; GPATCH8 (IntAct/BioGRID) [PMID 26496610].
FDX1 interacts with GPI (BioGRID) [PMID 31536960]; GRHPR (BioGRID) [PMID 31536960]; GSTP1 (BioGRID) [PMID 31536960]; HIF1A (IntAct/BioGRID) [PMID 26496610]; HNF4A (BIND) [PMID 14988562]; HNRNPK (IntAct) [PMID 16518874]; HSCB (IntAct/BioGRID) [PMID 28380382]; IDH2 (BioGRID) [PMID 31536960]; MDH2 (BioGRID) [PMID 32877691]; NDUFAB1 (BioGRID) [PMID 31536960]; NR4A2 (IntAct) [PMID 20195357]; NUDT9 (BioGRID) [PMID 31536960]; PGLS (BioGRID) [PMID 31536960]; PGM1 (BioGRID) [PMID 31536960]; PRDX6 (BioGRID) [PMID 31536960]; PRKAB2 (BioGRID) [PMID 19616115]; SOD1 (BioGRID) [PMID 31536960]; SSBP1 (BioGRID) [PMID 32877691]; STXBP5L (BioGRID) [PMID 25002582]; TAF1 (BIND) [PMID 12808131]; TAPT1 (BioGRID) [PMID 26496610]; TPI1 (BioGRID) [PMID 31536960]; TSFM (BioGRID) [PMID 32877691].